STK36
Homo sapiens, miEAA, NPInter mature

microRNAs (3):
- hsa-miR-365b-3p
- hsa-miR-670-5p
- hsa-miR-365a-3p
